Organism: Homo sapiens
Source: Probes & Drugs

Targets (6):
- NAE1 (NEDD8 activating enzyme E1 subunit 1): biochemical pActivity 8.0
- SAE1 (SUMO1 activating enzyme subunit 1): biochemical pActivity 5.19
- UBA3 (ubiquitin like modifier activating enzyme 3): biochemical pActivity 8.0
- ATG7 (autophagy related 7): biochemical pActivity 4.0
- UBA7 (ubiquitin like modifier activating enzyme 7): biochemical pActivity 5.4
- UBA6 (ubiquitin like modifier activating enzyme 6): biochemical pActivity 6.04

Compound: PD084055
